Organism: Mus musculus
Source: miEAA, GO Annotations indirect mature

microRNAs (14):
mmu-miR-743b-3p, mmu-miR-324-3p, mmu-miR-451a, mmu-miR-344d-3p, mmu-miR-223-3p, mmu-miR-190a-5p, mmu-miR-26a-5p, mmu-miR-369-3p, mmu-miR-374b-5p, mmu-miR-743a-3p, mmu-miR-24-3p, mmu-miR-410-3p, mmu-miR-7b-5p, mmu-miR-344e-3p

microRNA set: regulation of opioid receptor signaling pathway (GO:2000474)
